Organism: Homo sapiens
Source: Enrichr library Virus-Host PPI P-HIPSTer 2020
Set type: human proteins that interact, or are predicted to interact, with a virus or viral protein
Resource: http://phipster.org/

Genes (51):
KIR3DS1, EP300, TP53, B2M, STAT3, SIRT1, SMARCA2, NFATC2IP, DDX24, SMARCA4, UBC, LILRB2, YWHAZ, MAPT, MDN1, GRB2, SOD1, YWHAE, ARRB2, PFAS, RNF43, YWHAB, VARS1, TARS1, PSMD4,
STAT1, VCAM1, TRIM28, ESR1, YWHAG, VCP, HSPA5, SRC, SOD3, SFN, CUL3, SQSTM1, ELAVL1, FN1, JAK2, CUL1, BRCA1, GSK3B, YWHAQ, CCS, LILRB1, DAXX, YWHAH, APP, ATM,
BAG3

Gene list: Horsepox virus HSPV167 (E-class dimer interface [polypeptide binding])
